GO term: maintenance of protein location in cell cortex
Species: Candida dubliniensis CD36
Database: Gene Ontology annotations
Description: A process in which a protein or protein complex is maintained in a specific location in the cell cortex.
Identifier: GO:0032065
Parent terms: is a maintenance of protein location in cell
Child terms with annotated genes: maintenance of protein location in cell cortex of cell tip (2)
Aspect: biological process
Evidence codes: IEA electronic annotation

Genes annotated directly (1):
- CD36_45670 (uncharacterized protein): acts upstream of or within, IEA

Further genes annotated to more specific terms (2):
ACF2 CBK1
